Organism: Schizosaccharomyces pombe
Source: PomBase single-locus phenotype annotations

Genes whose perturbation gives this phenotype (3):
- ain1 (alpha-actinin): ain1-R216E-deltaEF (amino_acid_deletion_and_mutation, Not assayed or wild type, microscopy) PMID:28338873; ain1-CH1 (partial_amino_acid_deletion, Not assayed or wild type, microscopy) PMID:28338873; ain1-CH1-ABS1-2A (amino_acid_deletion_and_mutation, Not assayed or wild type, microscopy) PMID:28338873; 1 more
- for3 (formin For3): for3delta (deletion, microscopy) PMID:23051734
- acp2 (F-actin-capping protein beta subunit acp2): acp2delta (deletion, microscopy) PMID:31495586

Phenotype: protein mislocalized to actin cortical patch
A cell phenotype observed in the vegetative growth phase of the life cycle in which a protein that is not normally found in actin cortical patches is observed there.
Identifier: FYPO:0002445
Synonyms: ectopic protein localization to actin cortical patch; protein mislocalised to actin cortical patch; protein mislocalised to actin cortical patch during vegetative growth; protein mislocalized to actin cortical patch during vegetative growth; protein mislocalized to actin patch; protein mislocalized to F-actin patch
Parent terms: is a mislocalized protein during vegetative growth
